Organism: Saccharomyces cerevisiae S288C
Source: Gene Ontology annotations
Aspect: biological process
Evidence codes: IEA electronic annotation

Genes annotated directly: involved in, IEA (15):
- SPO75 (Spo75p)
- ENA5 (putative Na(+)-exporting P-type ATPase ENA5)
- ENA2 (Na(+)-exporting P-type ATPase ENA2)
- YCX1 (Ycx1p)
- ZRT3 (Zn(2+) transporter ZRT3)
- ECM27 (Ecm27p)
- ATX2 (Mn(2+) transporter ATX2)
- PHM7 (Phm7p)
- MMT2 (Mmt2p)
- MMT1 (Mmt1p)
- CSC1 (Csc1p)
- PCA1 (cation-transporting P-type ATPase PCA1)
- ENA1 (Na(+)/Li(+)-exporting P-type ATPase ENA1)
- YPK9 (putative acid anhydride hydrolase)
- RSN1 (Rsn1p)

Further genes annotated to more specific terms (147):
- BXI1 (Bxi1p)
- TOK1 (Tok1p)
- HXT6 (hexose transporter HXT6)
- COB (cytochrome b)
- MFM1 (Mfm1p)
- QCR10 (ubiquinol--cytochrome-c reductase subunit 10)
- MPH2 (alpha-glucoside permease)
- ZRG17 (Zn(2+) transporter ZRG17)
- ATP6 (F1F0 ATP synthase subunit a)
- VMA13 (H(+)-transporting V1 sector ATPase subunit H)
- ATP18 (F1F0 ATP synthase subunit i)
- VMA7 (H(+)-transporting V1 sector ATPase subunit F)
- COX8 (cytochrome c oxidase subunit VIII)
- COX5A (cytochrome c oxidase subunit Va)
- BPT1 (ATP-binding cassette bilirubin transporter BPT1)
- RGT2 (glucose sensor)
- MRS3 (Fe(2+) transporter)
- PMC1 (calcium-transporting ATPase PMC1)
- VMA5 (H(+)-transporting V1 sector ATPase subunit C)
- QCR8 (ubiquinol--cytochrome-c reductase subunit 8)
- ZRT1 (high-affinity Zn(2+) transporter ZRT1)
- TIS11 (Tis11p)
- PUG1 (Pug1p)
- ATP4 (F1F0 ATP synthase subunit 4)
- HXT10 (hexose transporter HXT10)
- QCR7 (ubiquinol--cytochrome-c reductase subunit 7)
- TRK1 (Trk1p)
- ATM1 (ATP-binding cassette Fe/S cluster precursor transporter ATM1)
- AI3 (intron-encoded DNA endonuclease aI3)
- MRX19 (Mrx19p)
- HXT14 (Hxt14p)
- YVC1 (Yvc1p)
- HXT1 (hexose transporter HXT1)
- HXT9 (hexose transporter HXT9)
- COX9 (cytochrome c oxidase subunit VIIa)
- QCR9 (ubiquinol--cytochrome-c reductase subunit 9)
- COT1 (metal cation transporter COT1)
- HXT5 (hexose transporter HXT5)
- FET5 (ferroxidase FET5)
- NHX1 (bifunctional K:H/Na:H antiporter NHX1)
- MNR2 (putative Mg(2+) transporter MNR2)
- VNX1 (calcium/hydrogen antiporter)
- PRM6 (pheromone-regulated K(+) transporter PRM6)
- PFK2 (6-phosphofructokinase subunit beta)
- STV1 (H(+)-transporting V0 sector ATPase subunit a)
- TIM11 (F1F0 ATP synthase subunit e)
- QCR2 (ubiquinol--cytochrome-c reductase subunit 2)
- PMR1 (Ca(2+)/Mn(2+)-transporting P-type ATPase PMR1)
- QCR6 (ubiquinol--cytochrome-c reductase subunit 6)
- GEX2 (glutathione exchanger)
- MID1 (Mid1p)
- YPR170W-B (uncharacterized protein)
- CSG2 (mannosylinositol phosphorylceramide synthase regulatory subunit)
- ATP2 (F1F0 ATP synthase subunit beta)
- COX7 (cytochrome c oxidase subunit VII)
- YDL199C (uncharacterized protein)
- COX3 (cytochrome c oxidase subunit 3)
- HXT13 (hexose transporter HXT13)
- RIP1 (ubiquinol--cytochrome-c reductase catalytic subunit RIP1)
- VMA11 (H(+)-transporting V0 sector ATPase subunit c')
- MRS4 (Fe(2+) transporter)
- GMC1 (putative oxidoreductase)
- COX13 (cytochrome c oxidase subunit VIa)
- MRS2 (Mrs2p)
- YCF1 (ATP-binding cassette glutathione S-conjugate transporter YCF1)
- TRK2 (Trk2p)
- PMA2 (H(+)-exporting P2-type ATPase PMA2)
- MAL31 (maltose permease)
- HXT15 (hexose transporter HXT15)
- VMA3 (H(+)-transporting V0 sector ATPase subunit c)
- ALR1 (Mg(2+) transporter ALR1)
- CCH1 (calcium channel protein CCH1)
- VPH1 (H(+)-transporting V0 sector ATPase subunit a)
- CYT1 (ubiquinol--cytochrome-c reductase catalytic subunit CYT1)
- JEN1 (monocarboxylate/H+ symporter)
- SMF1 (divalent metal ion transporter SMF1)
- QDR2 (cation transporter)
- VMA8 (H(+)-transporting V1 sector ATPase subunit D)
- SNF3 (glucose sensor)
- VOA1 (Voa1p)
- CCC2 (Cu(2+)-transporting P-type ATPase CCC2)
- VMA9 (H(+)-transporting V0 sector ATPase subunit e)
- ATP3 (F1F0 ATP synthase subunit gamma)
- CTR3 (high-affinity Cu transporter CTR3)
- ALR2 (putative Mg(2+) transporter ALR2)
- GDT1 (putative ribosome biosynthesis protein GDT1)
- ATP7 (F1F0 ATP synthase subunit d)
- CTR1 (high-affinity Cu transporter CTR1)
- VMA1 (H(+)-transporting V1 sector ATPase subunit A)
- HXT3 (hexose transporter HXT3)
- HXT17 (hexose transporter HXT17)
- HXT11 (hexose transporter HXT11)
- VHC1 (Vhc1p)
- VMA10 (H(+)-transporting V1 sector ATPase subunit G)
- AI5_ALPHA (intron-encoded DNA endonuclease aI5 alpha)
- FET4 (Fet4p)
- SMF3 (putative divalent metal ion transporter SMF3)
- PFK1 (6-phosphofructokinase subunit alpha)
- YKE4 (Zn(2+) transporter YKE4)
- NHA1 (Nha1p)
- COX6 (cytochrome c oxidase subunit VI)
- VMA2 (H(+)-transporting V1 sector ATPase subunit B)
- VMA4 (H(+)-transporting V1 sector ATPase subunit E)
- HXT4 (hexose transporter HXT4)
- HXT8 (hexose transporter HXT8)
- PHO84 (phosphate transporter PHO84)
- CCC1 (Ccc1p)
- MAL11 (alpha-glucoside permease)
- COR1 (ubiquinol--cytochrome-c reductase subunit COR1)
- MSC2 (metal cation transporter MSC2)
- SIA1 (Sia1p)
- YLH47 (Ylh47p)
- HXT16 (hexose transporter HXT16)
- PIC2 (Cu/Pi carrier)
- PMA1 (H(+)-exporting P2-type ATPase PMA1)
- ATP1 (F1F0 ATP synthase subunit alpha)
- COX1 (cytochrome c oxidase subunit 1)
- PHO89 (Pho89p)
- FTR1 (high-affinity iron permease FTR1)
- YOR1 (ATP-binding cassette transporter YOR1)
- HXT2 (hexose transporter HXT2)
- FET3 (ferroxidase FET3)
- ATP8 (F1F0 ATP synthase subunit 8)
- MPH3 (alpha-glucoside permease)
- STL1 (glucose-inactivated glycerol proton symporter STL1)
- MME1 (Mme1p)
- HXT7 (hexose transporter HXT7)
- ZRC1 (Zn(2+) transporter ZRC1)
- COX4 (cytochrome c oxidase subunit IV)
- CTR2 (low-affinity Cu transporter)
- ZRT2 (low-affinity Zn(2+) transporter ZRT2)
- GAL2 (galactose permease GAL2)
- COX2 (cytochrome c oxidase subunit 2)
- VMA16 (H(+)-transporting V0 sector ATPase subunit c'')
- FTH1 (Fth1p)
- OLI1 (F0 ATP synthase subunit c)
- KCH1 (Kch1p)
- KHA1 (Kha1p)
- ATP20 (F1F0 ATP synthase subunit g)
- AI2 (intron-encoded reverse transcriptase aI2)
- AI4 (intron-encoded DNA endonuclease aI4)
- VCX1 (Vcx1p)
- VMA6 (H(+)-transporting V0 sector ATPase subunit d)
- COX5B (cytochrome c oxidase subunit Vb)
- MDM38 (ribosome-binding protein MDM38)
- COX12 (cytochrome c oxidase subunit VIb)
- SMF2 (divalent metal ion transporter SMF2)

GO term: monoatomic cation transmembrane transport
The process in which a monoatomic cation is transported across a membrane. Monatomic cations (also called simple cations) are positively charged ions consisting of exactly one atom.
Identifier: GO:0098655
Parent terms: is a monoatomic cation transport; is a monoatomic ion transmembrane transport
Child terms with annotated genes: cobalt ion transport (2); iron ion transmembrane transport (14); copper ion transmembrane transport (7); sodium ion transmembrane transport (8); cadmium ion transmembrane transport (4); calcium ion transmembrane transport (10); manganese ion transmembrane transport (8); zinc ion transmembrane transport (8); potassium ion transmembrane transport (16); proton transmembrane transport (98); magnesium ion transmembrane transport (6)
